Organism: Homo sapiens
Source: Harmonizome dataset GAD Gene-Disease Associations
Association: gene-disease associations curated from genetic association studies
Measurement: genetic association by data aggregation from genome-wide association and other genetic association studies

Genes (14):
PRNP, MTRR, SLC19A1, CBS, RFC1, PSEN1, TYMS, APOE, TCN1, MTHFD1, TNF, TCN2, MTHFR, MTR

Set: Down syndrome
